# 11739862-Table3

Organism: Homo sapiens
Source: Harmonizome dataset GeneSigDB Published Gene Signatures
Set type: PubMedID
Association: gene-PubMedID associations by PubMedID of publication reporting gene signature
Measurement: association by data aggregation

Genes (39):
ADM, ALOX12P2, CCNB2, CDC25A, CDK10, CDKN1C, CDX2, CSNK1D, DNAJB13, DUSP19, FLNA, FUS, GADD45B, HOXB7, IGF1R, JUP, KRT4, LAMB3, LTBP4, MDK, MDM2, MYL3, NFKBIB, PLCD1, PPARG,
PPP1R15A, PRKAG1, PTPRO, RPS6KA4, SEPTIN5, STARD10, STARD3, STAT1, STAT5A, TRIM25, TUBB4A, UBE2H, VAMP2, VEGFB

Study: PMID:11739862
Link: http://genesigdb.org/genesigdb/signaturedetail.jsp?signatureId=11739862-Table3
